Organism: Rattus norvegicus
Source: Gene Ontology annotations
Aspect: molecular function
Evidence codes: IBA biological aspect of ancestor; IEA electronic annotation; IMP mutant phenotype; IPI physical interaction; ISO sequence orthology; ISS sequence or structural similarity

Genes annotated directly (2):
- Il2ra: contributes to, ISO | enables, IPI with Il2 PMID:2592769; IEA; ISO
- Il2rb: contributes to, ISO | enables, IMP PMID:1469024; ISS; IBA; ISO

GO term: interleukin-2 receptor activity
Combining with interleukin-2 and transmitting the signal from one side of the membrane to the other to initiate a change in cell activity.
Identifier: GO:0004911
Synonyms: IL-2 receptor activity; IL-2R
Parent terms: is a cytokine receptor activity
